Gene set: mitochondrial outer membrane
Species: Homo sapiens
Database: Harmonizome dataset COMPARTMENTS Curated Protein Localization Evidence Scores
Description: The outer, i.e. cytoplasm-facing, lipid bilayer of the mitochondrial envelope. (Gene Ontology, GO_0005741)
Set type: cellular component
Association: protein-cellular component associations by integrating evidence from manual literature curation
Measurement: association by literature curation

Genes (133):
ATF2 RSAD2 PI4KB RHOT2 RHOT1 FIS1 MIEF2 MIEF1 RPS6KB1 PINK1 CISD2 BAD DMPK DNM1L CYB5R3 BNIP3 TOMM20 GK TOMM5 VAMP1 HADHB MARCHF5 MAVS MFF MSTO1
USP30 AIFM2 FUNDC1 CHKB RMDN3 BCL2L1 VDAC3 MYOC RNF185 SPART SPATA18 MCL1 DDX3X BCL2 PLD6 TOMM34 MUL1 VAT1 HK1 GDAP1 RAB11FIP5 OPA1 ABCB6 MAOA MAOB
HK2 RAF1 VDAC2 MOAP1 VDAC1 TOMM70 ACSL1 SAMM50 PPP2R2B BID TSPO BBC3 CYB5A BMF STING1 COASY CASP8 CPT1A MGARP CYP27B1 IFI27 BCL2L11 BNIP3L KMO ACACB
MFN2 GPAM AGPAT5 MTX2 PMAIP1 GPAT2 TOMM7 TOMM40 NLRX1 TOMM22 LRRK2 GK3 SH3GLB1 BAK1 ST20 PGR BCL2L10 CYB5B GK2 ACSL5 ACSL4 ACSL6 BCL2A1 ACSL3 MTARC1
MTARC2 BOK SPATA19 MYO19 MTX1 BAX PGAM5 TOMM40L CPT1C MFN1 GIMAP5 MTX3 BRI3BP SLC44A1 MLXIP MGST1 CISD1 LETMD1 AKAP1 MTOR SNN BCL2L2 CNP ASS1 SARM1
WASF1 TOMM6 ARMCX3 EPHA4 SYNJ2BP TOMM20L SOX10 GJA1
